# hsa-miR-1256

Organism: Homo sapiens
Source: Harmonizome dataset MiRTarBase microRNA Targets
Set type: microRNA
Association: target gene-microRNA associations from low-throughput or high-throughput microRNA targeting studies
Measurement: association by data aggregation

microRNA 1256. microRNAs (miRNAs) are short (20-24 nt) non-coding RNAs that are involved in post-transcriptional regulation of gene expression in multicellular organisms by affecting both the stability and translation of mRNAs. miRNAs are transcribed by RNA polymerase II as part of capped and polyadenylated primary transcripts (pri-miRNAs) that can be either protein-coding or non-coding. The primary transcript is cleaved by the Drosha ribonuclease III enzyme to produce an approximately 70-nt stem-loop precursor miRNA (pre-miRNA), which is further cleaved by the cytoplasmic Dicer ribonuclease to generate the mature miRNA and antisense miRNA star (miRNA*) products. The mature miRNA is incorporated into a RNA-induced silencing complex (RISC), which recognizes target mRNAs through imperfect base pairing with the miRNA and most commonly results in translational inhibition or destabilization of the target mRNA. The RefSeq represents the predicted microRNA stem-loop. [provided by RefSeq, Sep 2009] (NCBI Entrez Gene Database, 100302155)

Genes (2):
ICAM1 SELE

Link: http://mirtarbase.mbc.nctu.edu.tw/php/detail.php?mirtid=MIRT005710
